Organism: Homo sapiens
Source: Harmonizome dataset GO Biological Process Annotations 2025
Set type: biological process
Association: gene-biological process associations from curated gene annotations
Measurement: association by literature curation

Genes (29):
PGM1, TPI1, GAPDH, ENO4, HOOK3, ALDOB, PGK1, PFKFB1, PFKL, ENO1, PGAM4, ENO3, LDHA, GAPDHS, PKM, MAP4K2, PGAM2, HKDC1, PFKFB2, UCP2, LOC112694756, PKLR, HOOK2, GNPDA1, ALDOC,
PFKM, TAC4, PGK2, ENO2

Gene list: glycolytic process
The chemical reactions and pathways resulting in the breakdown of a carbohydrate into pyruvate, with the concomitant production of a small amount of ATP. Glycolysis begins with the metabolism of a carbohydrate to generate products that can enter the pathway and ends with the production of pyruvate. Pyruvate may be converted to acetyl-coenzyme A, ethanol, lactate, or other small molecules. (Gene Ontology, GO_0006096)
Link: http://amigo.geneontology.org/amigo/term/GO:0006096
